Organism: Homo sapiens
Source: Harmonizome dataset HMDB Metabolites of Enzymes
Set type: metabolite
Association: protein-metabolite associations by manual literature curation
Measurement: association by literature curation

Genes (34):
APOA1 APOA4 APOA5 APOB APOC3 APOE CD36 CEL CES1 CETP CPT1A CPT1B CPT2 DGAT1 DGAT2 LIPA LIPC LIPE LIPF LIPG LPL MGLL MOGAT1 MOGAT2 MOGAT3
MTTP P4HB PLB1 PNLIP PNLIPRP1 PNLIPRP2 PNPLA3 PNPLA4 SLC27A1

Gene set: TG(16:0/20:3n6/20:1(11Z))
Link: http://www.hmdb.ca/metabolites/HMDB44342
